Gene set: ZBTB17
Species: Homo sapiens
Database: Harmonizome dataset Pathway Commons Protein-Protein Interactions
Description: zinc finger and BTB domain containing 17. This gene encodes a zinc finger protein involved in the regulation of c-myc. The symbol MIZ1 has also been associated with PIAS2 which is a different gene located on chromosome 18. [provided by RefSeq, Jul 2008] (NCBI Entrez Gene Database, 7709)
Link: http://www.ncbi.nlm.nih.gov/gene/7709
Set type: interacting protein
Association: protein-protein associations from low-throughput or high-throughput protein-protein interaction data
Measurement: association by data aggregation

Genes (36):
BCL6, CDKN2B, CREBBP, DIS3, DNMT3A, EP300, ESR1, ESR2, GFI1, GTF2I, HCFC1, HK2, HK3, HSP90AA1, HSP90AB1, IRF8, ITGB5, KLF5, MAGEA4, MAX, MMP16, MSX2, MYC, MYCN, NRF1,
PGR, SLC1A2, TAF1, TMPRSS11A, TOPBP1, TTK, TYMS, UBC, UBE2H, YWHAH, YWHAQ
